Organism: Homo sapiens
Source: Gene Ontology annotations
Aspect: molecular function
Evidence codes: IBA biological aspect of ancestor; IDA direct assay; IEA electronic annotation; IPI physical interaction

Genes annotated directly (7):
- CALY (calcyon neuron specific vesicular protein): enables, IDA PMID:16595675; IEA
- CLTC: enables, IPI with CLTA PMID:4066749; IEA; IBA
- CLTCL1: enables, IEA; IBA
- HIP1 (huntingtin interacting protein 1): enables, IPI with UniProtKB:P04973 PMID:15533940; IPI with UniProtKB:P04975 PMID:15533940; IPI with UniProtKB:P04975 PMID:18790740
- HIP1R (huntingtin interacting protein 1 related): enables, IEA
- NSG1 (neuronal vesicle trafficking associated 1): enables, IEA
- NSG2 (neuronal vesicle trafficking associated 2): enables, IEA

GO term: clathrin light chain binding
Binding to a clathrin light chain.
Identifier: GO:0032051
Parent terms: is a clathrin binding
